microRNA set: neuronal cell body
Species: Mus musculus
Database: miEAA, miRPathDB GO Cellular component mature

microRNAs (3):
mmu-miR-3074-1-3p mmu-miR-27a-5p mmu-miR-653-5p
